Transcription factor: TBX15 (T-box transcription factor 15)
Species: Homo sapiens
Database: ChEA3 tissue library, innate immunity
Content: genes co-expressed with the factor in samples of this tissue

Co-expressed genes (300):
SPATA31F3, KNOP1P1, IGFBP3, TWIST1, TBX18, TDO2, NKX6-1, NBPF4, SP9, FOXL2, PRR32, TBX2, SMAP2, SLC39A14, PCDH20, ZFP69B, SPATA31F2P, RLF, CARS1P2, BARX1, SLC25A24P2, HMGA1P1, NRG1, FTH1P15, YBX1P1,
NT5E, RGS16, TTC29, RAB11FIP5, INAVA, TMTC1, MAGEB2, SPATA9, SQLE, MFSD2A, EVA1A, DCAF12L1, PCDHGA11, PRR16, PINLYP, RP11-3J10.7, ULBP2, ZMPSTE24, CTD-2620I22.2, AR, XAGE1A, NBPF6, FOXD1, RP11-347H15.1, CITED4,
CAP1, MTSS1, FOXJ3, TXNP5, ADPRHL1, SHOX2, LPAR4, APOC2, MYEOV, SASH1, OTX1, NFYC, KLHL38, XAGE1B, ZNF736P10Y, HSPE1P3, PPP1R2P4, COL9A2, P3H1, SATB2, MYOCD, ROBO4, CMYA5, MMP8, AGT,
FOXE1, HS3ST3A1, PTPRK, NBPF22P, YBX1, VAV3, HSPB3, WWC2, TBX3, SPA17, EXO5, UCN2, DYNLT5, DMRT3, OR1F1, ERMAP, EI24, ISM1, PARVA, GPC3, DUSP9, NOMO1, NKX2-4, RP11-550F7.1, ZFP69,
SLC41A1, RP11-314A20.1, CSPG4P13, TBX20, COL15A1, KDM4A, ZNF684, HMGA2, CPZ, DAZL, KCNQ4, RFX8, CACNA1E, NKX3-2, MYO10, RP11-488L18.4, FOXC2, SERPINE2, CTPS1, HMGA1, ITGA1, ALX4, RP11-201K10.3, MSL3B, SHANK1,
CYP19A1, PKDCC, TRIT1, ADCY8, RPL13AP5, PENK, RP11-685B14.3, CCND1, NOS2, FAM216B, CCL21, PPFIBP1, SHC1, C3orf80, RP5-1052I5.2, SLC2A1, MEIOB, P3H2, SLC22A31, SZT2, PERP, COL6A1, RGS13, CDC42SE1, ADAMTS8,
PEX5L, PABPC4, AC255361.1, RP11-495P10.9, ALKAL1, PITX2, TTC4P1, COX6A1P2, RECK, TGFB3, DDX11L8, GNG11, ZNF519P4, SLC7A2, INHBC, REN, PCDHB6, CTD-2057J6.2, RP11-1180F24.3, IGHV3-36, RP1-232L24.2, BMP8B, CTD-2555K7.1, SPDYE13, TRABD2B,
AJUBA, SNX18P5, HAND1, BCRP5, BHLHE22, SACK1B, DBIP1, RP1-232L24.1, TEK, GABRR2, OR7E13P, CTD-2503O16.3, SPTLC1P1, AC114755.5, WIPF3, GPN3P1, LURAP1L, NKX2-5, RPL36P18, HDGF, TRPM8, ZNF280A, ROR2, RP11-74B21.1, RP11-403I13.9,
RP11-291H24.1, ATP8B2, BMP2, ZNF117, VEGFC, OR3A2, TSPYL5, AC002553.4, MYLK, EGFLAM, FXYD6P2, SRPX2, AC103563.2, RP11-183C12.1, MCFD2, WT1, DMRT2, RP3-342P20.2, RP11-471J7.1, RP11-95I19.2, USP53, SLC17A7, RAI14, HMGN2P6, TAB2,
HMGN2P15, FTLP12, RP11-10F11.4, RP11-889L3.4, POLR3D, RP11-34H11.6, STC1, HOXC8, HDAC9, PTGS1, PPT1, ABCD1P4, DAP3P2, DUSP7, ALDH1L2, RP11-326L9.2, PCDHB8, UBP1, PARM1, CHSY3, JCAD, S100A16, CEMIP, RPS6KA2, AMMECR1,
NID1, LRRC3B, KIF17, SYNJ2, RPS6P2, AC005786.3, SLCO2A1, RPL30P12, ERLIN2, SOD3, RPS17P14, RP11-281P11.1, RNASEH1P1, B4GALT3, GS1-531I17.3, PPCS, RP11-397D21.1, HSPE1P1, ADAMTS2, RP11-178L8.1, SEMA4C, HOXB9, IGF2, FBXO28, MAP3K7CL,
RP11-488L18.6, OSTN, CCN4, ADAMTS15, CTA-150C2.20, LANCL3, ITGA5, CREB3L1, ABCC6, RASD2, FAM91A3P, DEFB109D, LHX2, DPEP1, RP11-51L5.1, GGTLC4P, RP11-487E1.2, RP11-726G23.10, CDK6, PPIE, TMEM184C, KRTAP16-1, GLUD2, POPDC1, KREMEN1
